# Status Epilepticus

Organism: Homo sapiens
Source: DisGeNET, curated associations
Class: Disease or Syndrome

Associated genes (68):
- GRIA2 (glutamate ionotropic receptor AMPA type subunit 2): score 0.72; CTD, GENOMICS_ENGLAND; 2 papers
- TNF (tumor necrosis factor): score 0.59; CTD; 1 papers
- CASP3 (caspase 3): score 0.57; CTD; 2 papers
- BDNF (brain derived neurotrophic factor): score 0.56; CTD; 2 papers
- PTGS2 (prostaglandin-endoperoxide synthase 2): score 0.55; CTD; 1 papers
- CNR1 (cannabinoid receptor 1): score 0.51; CTD; 1 papers
- DMD (dystrophin): score 0.51; CTD; 1 papers
- HMOX1 (heme oxygenase 1): score 0.51; CTD; 1 papers
- CCL2 (C-C motif chemokine ligand 2): score 0.51; CTD; 2 papers
- ANK3 (ankyrin 3): score 0.50; CTD; 1 papers
- AQP4 (aquaporin 4): score 0.50; CTD; 1 papers
- CASP8 (caspase 8): score 0.50; CTD; 1 papers
- ABCC2 (ATP binding cassette subfamily C member 2): score 0.50; CTD; 1 papers
- PTK2B (protein tyrosine kinase 2 beta): score 0.50; CTD; 1 papers
- MEF2C (myocyte enhancer factor 2C): score 0.50; CTD; 1 papers
- CCL3 (C-C motif chemokine ligand 3): score 0.50; CTD; 1 papers
- SLC8A1 (solute carrier family 8 member A1): score 0.50; CTD; 1 papers
- SLC8A3 (solute carrier family 8 member A3): score 0.50; CTD; 1 papers
- SNTA1 (syntrophin alpha 1): score 0.50; CTD; 1 papers
- SRC (SRC proto-oncogene, non-receptor tyrosine kinase): score 0.50; CTD; 1 papers
- SSTR4 (somatostatin receptor 4): score 0.50; CTD; 1 papers
- BECN1 (beclin 1): score 0.50; CTD; 1 papers
- SLC12A5 (solute carrier family 12 member 5): score 0.43; CTD; 1 papers
- SCN8A (sodium voltage-gated channel alpha subunit 8): score 0.41; CTD; 1 papers
- NTRK2 (neurotrophic receptor tyrosine kinase 2): score 0.40; CTD; 2 papers
- PNPO (pyridoxamine 5'-phosphate oxidase): score 0.40; CTD; 1 papers
- VEGFA (vascular endothelial growth factor A): score 0.34; CTD; 1 papers
- HSPB1 (heat shock protein family B (small) member 1): score 0.33; CTD; 1 papers
- NOS1 (nitric oxide synthase 1): score 0.32; CTD; 1 papers
- CCR2 (C-C motif chemokine receptor 2): score 0.32; CTD; 2 papers
- CAT (catalase): score 0.31; CTD; 4 papers
- EPO (erythropoietin): score 0.31; CTD; 2 papers
- GAP43 (growth associated protein 43): score 0.31; CTD; 1 papers
- GRM5 (glutamate metabotropic receptor 5): score 0.31; CTD; 2 papers
- IL1RN (interleukin 1 receptor antagonist): score 0.31; CTD; 1 papers
- NOS2 (nitric oxide synthase 2): score 0.31; CTD; 1 papers
- ATP2A2 (ATPase sarcoplasmic/endoplasmic reticulum Ca2+ transporting 2): score 0.30; CTD; 1 papers
- CASP1 (caspase 1): score 0.30; CTD; 1 papers
- CD40 (CD40 molecule): score 0.30; CTD; 1 papers
- CDH2 (cadherin 2): score 0.30; CTD; 1 papers
- CCR3 (C-C motif chemokine receptor 3): score 0.30; CTD; 1 papers
- CCR7 (C-C motif chemokine receptor 7): score 0.30; CTD; 1 papers
- CCR8 (C-C motif chemokine receptor 8): score 0.30; CTD; 1 papers
- CRH (corticotropin releasing hormone): score 0.30; CTD; 1 papers
- EIF2S1 (eukaryotic translation initiation factor 2 subunit alpha): score 0.30; CTD; 1 papers
- FOS (Fos proto-oncogene, AP-1 transcription factor subunit): score 0.30; CTD; 4 papers
- GDNF (glial cell derived neurotrophic factor): score 0.30; CTD; 2 papers
- CCR10 (C-C motif chemokine receptor 10): score 0.30; CTD; 1 papers
- GRM1 (glutamate metabotropic receptor 1): score 0.30; CTD; 2 papers
- JUN (Jun proto-oncogene, AP-1 transcription factor subunit): score 0.30; CTD; 1 papers
- JUNB (JunB proto-oncogene, AP-1 transcription factor subunit): score 0.30; CTD; 1 papers
- JUND (JunD proto-oncogene, AP-1 transcription factor subunit): score 0.30; CTD; 1 papers
- KCNMA1 (potassium calcium-activated channel subfamily M alpha 1): score 0.30; CTD; 1 papers
- LAMP2 (lysosome associated membrane protein 2): score 0.30; CTD; 1 papers
- NGF (nerve growth factor): score 0.30; CTD; 2 papers
- NTF3 (neurotrophin 3): score 0.30; CTD; 1 papers
- NTRK3 (neurotrophic receptor tyrosine kinase 3): score 0.30; CTD; 1 papers
- EIF2AK2 (eukaryotic translation initiation factor 2 alpha kinase 2): score 0.30; CTD; 1 papers
- RET (ret proto-oncogene): score 0.30; CTD; 1 papers
- SSTR1 (somatostatin receptor 1): score 0.30; CTD; 1 papers
- SSTR2 (somatostatin receptor 2): score 0.30; CTD; 1 papers
- SSTR3 (somatostatin receptor 3): score 0.30; CTD; 1 papers
- SSTR5 (somatostatin receptor 5): score 0.30; CTD; 1 papers
- PDXK (pyridoxal kinase): score 0.30; CTD; 1 papers
- KCNK5 (potassium two pore domain channel subfamily K member 5): score 0.30; CTD; 1 papers
- EIF2AK3 (eukaryotic translation initiation factor 2 alpha kinase 3): score 0.30; CTD; 1 papers
- CCR9 (C-C motif chemokine receptor 9): score 0.30; CTD; 1 papers
- RRM2B (ribonucleotide reductase regulatory TP53 inducible subunit M2B): score 0.30; GENOMICS_ENGLAND; 1 papers

UMLS: C0038220
